# LABETALOL HYDROCHLORIDE

Organism: Homo sapiens
Source: DGIdb

Targets (10):
- ADRA1A (adrenoceptor alpha 1A): inhibitor; ChEMBL
- ADRA1B (adrenoceptor alpha 1B): inhibitor; ChEMBL
- ADRA1D (adrenoceptor alpha 1D): inhibitor; ChEMBL
- ADRA2A (adrenoceptor alpha 2A): inhibitor; ChEMBL
- ADRA2B (adrenoceptor alpha 2B): inhibitor; ChEMBL
- ADRA2C (adrenoceptor alpha 2C): inhibitor; ChEMBL
- ADRB1 (adrenoceptor beta 1): inhibitor; ChEMBL
- ADRB2 (adrenoceptor beta 2): inhibitor; ChEMBL
- ADRB3 (adrenoceptor beta 3): inhibitor; ChEMBL
- HSD17B10 (hydroxysteroid 17-beta dehydrogenase 10): DTC
